Gene set: Run
Organism: Homo sapiens
Source: Enrichr library Pfam InterPro Domains
Set type: genes whose proteins contain a domain or belong to a family
Resource: ftp://ftp.ebi.ac.uk/pub/databases/interpro/

Genes (17):
- DENND5A (DENN domain containing 5A)
- DENND5B (DENN domain containing 5B)
- IPR004012
- PLEKHM1 (pleckstrin homology and RUN domain containing M1)
- PLEKHM2 (pleckstrin homology and RUN domain containing M2)
- RUFY1 (RUN and FYVE domain containing 1)
- RUFY3 (RUN and FYVE domain containing 3)
- RUFY4 (RUN and FYVE domain containing 4)
- RUNDC1 (RUN domain containing 1)
- RUNDC3A (RUN domain containing 3A)
- RUNDC3B (RUN domain containing 3B)
- RUSC1 (RUN and SH3 domain containing 1)
- RUSC2 (RUN and SH3 domain containing 2)
- SGSM1 (small G protein signaling modulator 1)
- SGSM2 (small G protein signaling modulator 2)
- SGSM3 (small G protein signaling modulator 3)
- SNX29 (sorting nexin 29)
